chemokine activity
Danio rerio, Gene Ontology annotations

The function of a family of small chemotactic cytokines; their name is derived from their ability to induce directed chemotaxis in nearby responsive cells. All chemokines possess a number of conserved cysteine residues involved in intramolecular disulfide bond formation. Some chemokines are considered pro-inflammatory and can be induced during an immune response to recruit cells of the immune system to a site of infection, while others are considered homeostatic and are involved in controlling the migration of cells during normal processes of tissue maintenance or development. Chemokines are found in all vertebrates, some viruses and some bacteria.

Identifier: GO:0008009
Parent terms: is a cytokine activity; is a chemokine receptor binding
Aspect: molecular function
Evidence codes: IBA biological aspect of ancestor; IDA direct assay; IEA electronic annotation

Genes annotated directly (3):
- cxcl8a (C-X-C motif chemokine ligand 8a): enables, IDA PMID:27815178; IEA; IBA
- cxcl8b.1 (C-X-C motif chemokine ligand 8b, tandem duplicate 1): enables, IEA; IBA
- ccl25b (C-C motif chemokine ligand 25b): enables, IDA PMID:18482437; IEA

Genes annotated directly: enables, IEA (29):
ccl19a.2, ccl19b, ccl20a.4, ccl20l, ccl25a, ccl27a, ccl32b.3, ccl33.2, ccl33.3, ccl34b.1, ccl34b.4, ccl34b.8, ccl36.1, ccl38.1, ccl38a.3, ccl38a.4, ccl38a.5, ccl39.2, ccl39.6, cxcl-c13b, cxcl11.1, cxcl11.3, cxcl11.4, cxcl11.6, cxcl11.7,
cxcl11.8, cxcl13, cxcl18a.1, cxl34c
